B-cell lymphoma/leukemia 11A (BCL11A)
Therapeutic Target Database, clinical trial target

Gene: BCL11A
Synonyms: BCL-11A; B-cell CLL/lymphoma 11A; COUP-TF-interacting protein 1; Ecotropic viral integration site 9 protein homolog; EVI-9; Zinc finger protein 856; BCL-11A; B-cell CLL/lymphoma 11A; COUP-TF-interacting protein 1; Ecotropic viral integration site 9 protein homolog; EVI-9; Zinc finger protein 856
Function: Transcription factor associated with the BAF SWI/SNF chromatin remodeling complex (By similarity). Repressor of fetal hemoglobin (HbF) level. Involved in brain development. May play a role in hematopoiesis. Essential factor in lymphopoiesis required for B-cell formation in fetal liver. May function as a modulator of the transcriptional repression activity of ARP1 (By similarity).

Drugs by highest clinical status
Phase 1/2: CTX001
